Organism: Mus musculus
Source: MSigDB 2026.2.Mm, Mammalian Phenotype Ontology

Members (16):
Card11, Ccr3, Cd19, Cd28, Cxcl16, Fcer1a, Gata1, Gimap5, Icos, Il2, Map3k14, Nfatc2ip, Rasal3, Relb, Slc6a14, Tslp

Set: MP_DECREASED_INTERLEUKIN_4_LEVEL
reduction in the amount of a soluble factor produced by activated T-cells that induces the expression of MHC class II genes and FC receptors on B-cells and causes their proliferation and differentiation; it also acts on T-cells, mast cells and several other hematopoietic lineage cells
Exact source: MP:0014856
